Relations of Homo sapiens RELT in MSigDB transcription factor motif sets, through Pathway Commons

RELT has its expression controlled by E2F1; ESRRA; ETV4; FOXO4; JUN; OR5I1; SF1; SOX5; SOX9; SRY; TFDP1.